microRNA set: DPH1
Species: Homo sapiens
Database: miEAA, miRTarBase mature

microRNAs (3):
hsa-miR-106b-3p hsa-miR-193b-3p hsa-miR-197-3p
